# regulation of transmembrane receptor protein serine/threonine kinase signaling pathway

Organism: Homo sapiens
Source: Gene Ontology annotations
Aspect: biological process
Evidence codes: IEA electronic annotation

Any process that modulates the rate, frequency, or extent of the series of molecular signals generated as a consequence of a transmembrane receptor serine/threonine kinase binding to its physiological ligand.

Genes annotated directly: involved in, IEA (6):
- BMPER (BMP binding endothelial regulator)
- GDF1 (growth differentiation factor 1)
- GDF3 (growth differentiation factor 3)
- BMP10 (bone morphogenetic protein 10)
- GDF7 (growth differentiation factor 7)
- GDF5 (growth differentiation factor 5)

Further genes annotated to more specific terms (291):
SCUBE3 VWC2 DACT2 SMAD2 PRMT1 ING1 ZNF423 PRAL MIR205 CD109 UBE2D3 VEPH1 CRKL MIR483 MIR498 TGFBR3 LRG1 MIR29B1 STRAP ITGA3 TRIM33 HSP90AB1 KDR NKX2-1 SULF1
IL17F RBPJ BCL9L MIR342 MYOCD ARID4B UBE2O HTRA3 ASPN INTS9 SNX25 CER1 BMP4 ZEB2 ARK2C HIPK2 NOTCH1 BRMS1L SIN3A PMEPA1 FBXL15 MIR101-1 AMH CDH5 CIDEA
FERMT1 MIR125B1 UBE2D1 SKIL ADISSP CREBBP LRRC32 MIR373 FBN2 CITED1 ELAPOR2 CITED2 MIR323A MIR130A BAMBI MIR146A PRDM16 SPRY1 HFE USP15 ZNF451 RBBP4 MIR100 SKOR2 FOXD1
SINHCAF MAGI2 HDAC1 GDF6 SOST TFAP2B TGFB2 FKBP1A KCP LRP2 NREP GREM2 ACVR1B SNX6 MIR302C CEP128 HES5 SKI CSNK2B ATOH8 BRMS1 MIRLET7F1 TET1 ACVR1 SH2B1
PBLD SUDS3 NBL1 GATA4 TMEM53 MIR372 PPARG MIR204 CDH3 TTK SMAD7 VASN MIR490 GDF11 SIRT1 MIRLET7A1 MIR19A XBP1 SDCBP MIR210 SORL1 JAK2 LRP1 GIPC1 CCN1
MIR199B CAV1 TGFB1I1 HSPA1A PIN1 CDKN1C ING2 MIR9-1 SOX11 ADAMTSL2 MIR18A FSTL3 WFIKKN1 HDAC2 NGLY1 PARP1 STK11 MIR214 CUL1 LDLRAD4 FAM89B ZBTB7A MIR106A GDF15 SAP130
MIRLET7B MIR30B THBS1 DKK3 CHRD FST OGT MIR20A NUMA1 FLCN BMPR1A MIR98 MIR195 SMAD3 GLCE MIR181A2 MIR27A BMP6 PSG9 SPRY2 SPRED2 INHA EP300 MIR142 ACVR2B
TGFB3 SPART TGFBR1 GLG1 MIR27B SAP30 SNW1 MIR424 LTBP4 NODAL NUP93 MIR520C MIR19B1 STUB1 ILK TBX20 INHBA CRB2 MIR26A1 MIR302B SFRP4 SMAD6 MTMR4 SMAD5-AS1 ZNF703
SOSTDC1 DAB2 TGFBR3L PPP1R8 GDF2 CDKN2B VWC2L SKP1 MIR15B SMURF1 RBX1 MIR497 CHRDL1 PEG10 LOC283683 TSC22D1 NOG LATS1 SPRED1 MIR376C EID2 DKK1 BMP2 BMPR2 TGFBR2
PPARA MIR361 PCSK6 IL17RD SHH FOLR1 EMILIN1 MIR21 MIR26B TNFAIP6 TGFB1 ACVR2A MIRLET7G RBBP7 ERFE LATS2 MIR145 ADAM17 NRROS NOMO3 SMAD4 FBN1 PALS1 ENG RBPMS2
BMP7 SKOR1 HTRA4 ARID4A WNT1 BMP5 RNF111 DAND5 MIR23A PDPK1 DLX1 GPR155 SPRED3 KCNQ1OT1 LEMD3 GREM1 WFIKKN2 PPM1A SLC2A10 TWSG1 FKBP8 MIR17 CHRDL2 CILP MIR885
SAP30L GOT1 IGSF1 KIAA0319 SMURF2 CRIM1 OVOL2 NCLN MEN1 UCMA MIR93 MIR140 MIR199A1 ACVRL1 XIAP CCN3

Identifier: GO:0090092
Synonyms: regulation of transmembrane receptor protein serine/threonine kinase signalling pathway
Parent terms: is a regulation of signal transduction
Regulates: regulates cell surface receptor protein serine/threonine kinase signaling pathway
Child terms with annotated genes: regulation of transforming growth factor beta receptor signaling pathway (164); regulation of BMP signaling pathway (105); regulation of activin receptor signaling pathway (23); positive regulation of transmembrane receptor protein serine/threonine kinase signaling pathway (104); negative regulation of transmembrane receptor protein serine/threonine kinase signaling pathway (182); regulation of anti-Mullerian hormone signaling pathway (1)
